# Distal tubule, Kidney

Organism: Homo sapiens
Source: singleCellBase
Tissue: Kidney

Markers, PMID 30093597 (3):
AVPR2 KCNJ1 SLC8A1

Papers: Single-cell transcriptomes from Human kidneys reveal the cellular identity of renal tumors
